Organism: Homo sapiens
Source: Enrichr library lncHUB lncRNA Co-Expression
Set type: genes whose expression correlates most with the named gene across public RNA-seq samples
Resource: https://amp.pharm.mssm.edu/lnchub/

Genes (100):
- ACTA2 (actin alpha 2, smooth muscle)
- ACTG2 (actin gamma 2, smooth muscle)
- ADAM33 (ADAM metallopeptidase domain 33)
- ANGPTL1 (angiopoietin like 1)
- ANTXR2 (ANTXR cell adhesion molecule 2)
- AOC3 (amine oxidase copper containing 3)
- ASB2 (ankyrin repeat and SOCS box containing 2)
- BAG2 (BAG cochaperone 2)
- BARX1 (BARX homeobox 1)
- C11orf96 (chromosome 11 open reading frame 96)
- C8orf88 (chromosome 8 open reading frame 88)
- CACNA1C (calcium voltage-gated channel subunit alpha1 C)
- CACNA1H (calcium voltage-gated channel subunit alpha1 H)
- CALD1 (caldesmon 1)
- CFL2 (cofilin 2)
- CHRDL2 (chordin like 2)
- CHRM2 (cholinergic receptor muscarinic 2)
- CNN1 (calponin 1)
- CPED1 (cadherin like and PC-esterase domain containing 1)
- CSRP1 (cysteine and glycine rich protein 1)
- DACT3 (dishevelled binding antagonist of beta catenin 3)
- DES (desmin)
- DIXDC1 (DIX domain containing 1)
- DMPK (DM1 protein kinase)
- EML1 (EMAP like 1)
- FBXL22 (F-box and leucine rich repeat protein 22)
- FERMT2 (FERM domain containing kindlin 2)
- FILIP1 (filamin A interacting protein 1)
- FILIP1L (filamin A interacting protein 1 like)
- FLNA (filamin A)
- FLNC (filamin C)
- FOXF1 (forkhead box F1)
- GTF2A1L (general transcription factor IIA subunit 1 like)
- HMCN2 (hemicentin 2)
- HSPB6 (heat shock protein family B (small) member 6)
- HSPB7 (heat shock protein family B (small) member 7)
- ILK (integrin linked kinase)
- INPP5A (inositol polyphosphate-5-phosphatase A)
- IRAG1 (inositol 1,4,5-triphosphate receptor associated 1)
- ITGB1BP2 (integrin subunit beta 1 binding protein 2)
- JPH2 (junctophilin 2)
- KANK2 (KN motif and ankyrin repeat domains 2)
- KCNMA1 (potassium calcium-activated channel subfamily M alpha 1)
- KCNMB1 (potassium calcium-activated channel subfamily M regulatory beta subunit 1)
- LIMS2 (LIM zinc finger domain containing 2)
- LMOD1 (leiomodin 1)
- LPP (LIM domain containing preferred translocation partner in lipoma)
- MAP3K20 (mitogen-activated protein kinase kinase kinase 20)
- METTL24 (methyltransferase like 24)
- MRGPRF (MAS related GPR family member F)
- MSRB3 (methionine sulfoxide reductase B3)
- MYH11 (myosin heavy chain 11)
- MYL9 (myosin light chain 9)
- MYLK (myosin light chain kinase)
- MYOCD (myocardin)
- NDE1 (nudE neurodevelopment protein 1)
- NEXN (nexilin F-actin binding protein)
- PALLD (palladin, cytoskeletal associated protein)
- PARVA (parvin alpha)
- PCSK7 (proprotein convertase subtilisin/kexin type 7)
- PDLIM3 (PDZ and LIM domain 3)
- PDLIM7 (PDZ and LIM domain 7)
- PDZRN3 (PDZ domain containing ring finger 3)
- PGM5 (phosphoglucomutase 5)
- PIP5K1C (phosphatidylinositol-4-phosphate 5-kinase type 1 gamma)
- PLN (phospholamban)
- POPDC1 (popeye domain cAMP effector 1)
- POPDC2 (popeye domain cAMP effector 2)
- PPP1R12A (protein phosphatase 1 regulatory subunit 12A)
- PPP1R12B (protein phosphatase 1 regulatory subunit 12B)
- PPP1R12C (protein phosphatase 1 regulatory subunit 12C)
- PPP1R14A (protein phosphatase 1 regulatory inhibitor subunit 14A)
- PRICKLE2 (prickle planar cell polarity protein 2)
- PTGES3L (prostaglandin E synthase 3 like)
- RAB23 (RAB23, member RAS oncogene family)
- RAP1A (RAP1A, member of RAS oncogene family)
- RASL12 (RAS like family 12)
- RBPMS2 (RNA binding protein, mRNA processing factor 2)
- SELENOM (selenoprotein M)
- SGCA (sarcoglycan alpha)
- SLMAP (sarcolemma associated protein)
- SMTN (smoothelin)
- SORBS1 (sorbin and SH3 domain containing 1)
- SPEG (striated muscle enriched protein kinase)
- SRF (serum response factor)
- STON1 (stonin 1)
- STON1-GTF2A1L (STON1-GTF2A1L readthrough)
- SVIL (supervillin)
- SYNM (synemin)
- SYNPO2 (synaptopodin 2)
- TACR2 (tachykinin receptor 2)
- TAF10 (TATA-box binding protein associated factor 10)
- TAGLN (transgelin)
- TCF23 (transcription factor 23)
- TGFB1I1 (transforming growth factor beta 1 induced transcript 1)
- TNS1 (tensin 1)
- TPM1 (tropomyosin 1)
- TPM2 (tropomyosin 2)
- TSPAN2 (tetraspanin 2)
- VCL (vinculin)

Gene set: MRGPRF-AS1
